Organism: Homo sapiens
Source: miEAA, miRPathDB GO Cellular component mature

microRNAs (3):
hsa-miR-155-5p hsa-miR-92a-1-5p hsa-miR-103a-3p

microRNA set: trans-Golgi network transport vesicle
